# PD050208

Organism: Homo sapiens
Source: Probes & Drugs

Targets (16):
- ADRA1A (adrenoceptor alpha 1A): cellular pActivity 6.36
- ADRA1B (adrenoceptor alpha 1B): cellular pActivity 6.11
- ADRA1D (adrenoceptor alpha 1D): cellular pActivity 6.0
- ADRB1 (adrenoceptor beta 1): cellular pActivity 4.32
- ADRB2 (adrenoceptor beta 2): cellular pActivity 4.36
- CHRM1 (cholinergic receptor muscarinic 1): cellular pActivity 6.74
- CHRM2 (cholinergic receptor muscarinic 2): cellular pActivity 6.69
- CHRM3 (cholinergic receptor muscarinic 3): cellular pActivity 5.92
- CHRM4 (cholinergic receptor muscarinic 4): cellular pActivity 6.1
- CHRM5 (cholinergic receptor muscarinic 5): cellular pActivity 5.27
- DRD2 (dopamine receptor D2): biochemical pActivity 6.17; cellular pActivity 6.17
- DRD3 (dopamine receptor D3): biochemical pActivity 6.21; cellular pActivity 6.21
- DRD4 (dopamine receptor D4): biochemical pActivity 9.01; cellular pActivity 8.22
- SIGMAR1 (sigma receptor chaperone 1): biochemical pActivity 8.14
- SLC6A3 (solute carrier family 6 member 3): biochemical pActivity 5.47
- SLC6A4 (solute carrier family 6 member 4): biochemical pActivity 5.05
